# Wnt signaling pathway, calcium modulating pathway

Organism: Danio rerio
Source: ZFIN single-gene phenotypes, by affected structure or process
Aspect: biological process

A type of non-canonical Wnt signaling in which Wnt binding to its receptor on the surface of a target cell leads to an increase in intracellular calcium and activation of protein kinase C (PKC).

Genes whose perturbation gives this phenotype (3):
- ryk (receptor like tyrosine kinase): (disrupted) WT + MO1-ryk ZDB-PUB-100730-13
- wnt5b (wingless-type MMTV integration site family, member 5b): (disrupted) WT + MO4-wnt5b ZDB-PUB-100719-56
- sec14l8 (SEC14-like lipid binding 8): (decreased occurrence) sec14l8<tsu16/+>; s843Tg; sd2Tg ZDB-PUB-170504-14

Identifier: GO:0007223
Synonyms: Wnt receptor signaling pathway, calcium modulating pathway; Wnt-activated signaling pathway, calcium modulating pathway
Parent terms: is a non-canonical Wnt signaling pathway
